Organism: Saccharomyces cerevisiae S288C
Source: Alliance of Genome Resources disease annotations
Evidence codes: IEA electronic annotation

Associated genes (5):
- TPK3 (cAMP-dependent protein kinase catalytic subunit TPK3): marker via orthology, IEA based on Prkaca (Rno), Prkacb (Rno)
- TPK2 (cAMP-dependent protein kinase catalytic subunit TPK2): marker via orthology, IEA based on Prkaca (Rno), Prkacb (Rno)
- CKB2 (casein kinase 2 regulatory subunit CKB2): marker via orthology, IEA based on Csnk2b (Rno)
- TPK1 (cAMP-dependent protein kinase catalytic subunit TPK1): marker via orthology, IEA based on Prkaca (Rno), Prkacb (Rno)
- CKB1 (casein kinase 2 regulatory subunit CKB1): marker via orthology, IEA based on Csnk2b (Rno)

Disease: hypoglossal nerve disease
A glossopharyngeal nerve disease that is located in the hypoglossal nerve (twelfth cranial nerve).
Identifier: DOID:13814
Synonyms: cranial nerve XII diseases; cranial nerve XII disorders; disorder of 12th nerve; disorder of hypoglossal [12th] nerve; disorder of hypoglossal nerve; disorder of XII nerve
Parent terms: is a glossopharyngeal nerve disease
